# resistance to chemicals: decreased (acrylamide)

Organism: Saccharomyces cerevisiae S288C
Source: Saccharomyces Genome Database phenotype annotations

Genes whose perturbation gives this phenotype (1):
- SOD1 (superoxide dismutase SOD1): null, classical genetics, decreased cell vitality and proliferative capacity observed; generation of increased reactive oxygen PMID:21172417

Parent terms: is a resistance to chemicals: decreased
